GO term: regulation of heterochromatin organization
Species: Gallus gallus
Database: Gene Ontology annotations
Description: Any process that modulates the frequency, rate, extent or location of heterochromatin organization.
Identifier: GO:0120261
Parent terms: is a regulation of chromatin organization
Regulates: regulates heterochromatin organization
Child terms with annotated genes: regulation of heterochromatin formation (7); negative regulation of heterochromatin organization (5); positive regulation of heterochromatin organization (2)
Aspect: biological process
Evidence codes: IEA electronic annotation

Genes annotated directly (2):
- ASB7 (ankyrin repeat and SOCS box containing 7): involved in, IEA
- CDK2 (cyclin dependent kinase 2): involved in, IEA

Further genes annotated to more specific terms (6):
TPR, PHF2, ERI1, KMT2A, ERI3, ERI2
